nucleotide transmembrane transport
Mus musculus, Gene Ontology annotations

The directed movement of nucleotide across a membrane.

Identifier: GO:1901679
Synonyms: nucleotide membrane transport
Parent terms: is a nucleotide transport; is a transmembrane transport
Child terms with annotated genes: FAD transmembrane transport (2); NAD transmembrane transport (4); mitochondrial ADP transmembrane transport (4); 5'-adenylyl sulfate transmembrane transport (2); 3'-phospho-5'-adenylyl sulfate transmembrane transport (2); guanine nucleotide transmembrane transport (10); pyrimidine nucleotide import into mitochondrion (2); mitochondrial ATP transmembrane transport (7)
Aspect: biological process
Evidence codes: IEA electronic annotation; ISO sequence orthology

Genes annotated directly (1):
- Slc25a17 (solute carrier family 25 (mitochondrial carrier, peroxisomal membrane protein), member 17): involved in, IEA; ISO

Further genes annotated to more specific terms (25):
Abcc4, Abcc5, Adcy10, Lrrc8a, Lrrc8b, Lrrc8c, Lrrc8e, Shoc2, Slc17a9, Slc19a1, Slc25a23, Slc25a24, Slc25a31, Slc25a32, Slc25a33, Slc25a36, Slc25a4, Slc25a41, Slc25a47, Slc25a5, Slc25a51, Slc25a53, Slc35b2, Slc35b3, Slc46a2
